Organism: Homo sapiens
Source: DISEASES (Jensen lab), knowledge channel; confidence from 1 to 5

Genes annotated directly (2):
- IDH2 (isocitrate dehydrogenase (NADP(+)) 2): confidence 5, MedlinePlus
- IDH1 (isocitrate dehydrogenase (NADP(+)) 1): confidence 5, MedlinePlus

Term: Ollier disease
A syndrome that is characterized by an asymmetric distribution of cartilagenous tumors, which may lead to skeletal deformities and limb-length discrepancy. This condition primarily affects the long bones and cartilage of the joints of the arms and legs, specifically the area where the shaft and head of a long bone meet.
Identifier: DOID:4624
Synonyms: chondrodysplasia with hemangioma; chondroplasia angiomatosis; dyschondrodysplasia with hemangiomas; dyschondroplasia; dyschondroplasia and cavernous hemangioma; enchondromatosis
Parent terms: is a syndrome; is a osteochondrodysplasia
